Organism: Mus musculus
Source: miEAA, miRWalk GO mature

microRNAs (6):
mmu-miR-149-5p, mmu-miR-19b-3p, mmu-miR-26a-5p, mmu-miR-30e-5p, mmu-miR-324-3p, mmu-miR-503-5p

microRNA set: GO0060743 epithelial cell maturation involved in prostate gland development
